Set: MP_FUSED_TEETH
Species: Mus musculus
Database: MSigDB 2026.2.Mm, Mammalian Phenotype Ontology
Description: union of two separately developing tooth germs typically leading to one less tooth than normal in the affected arch
Exact source: MP:0030472

Members (5):
Prickle1, Ehbp1l1, Vax1, Sp6, Sostdc1
